Disease: spinocerebellar ataxia with axonal neuropathy 2
Species: Saccharomyces cerevisiae S288C
Database: Alliance of Genome Resources disease annotations
Description: An autosomal recessive cerebellar ataxia that is characterized by the onset of ataxia between age three and thirty including axonal sensorimotor neuropathy, cerebellar atrophy and elevated alpha-fetoprotein that has material basis in homozygous or compound heterozygous mutation in the SETX gene on chromosome 9q34.13. Oculomotor apraxia is common, but not universal.
Identifier: DOID:0050755
Synonyms: AOA2; ataxia-ocular apraxia 2; ataxia-oculomotor apraxia 2; ataxia with oculomotor apraxia; ataxia with oculomotor apraxia type 2; autosomal recessive spinocerebellar ataxia 1
Parent terms: is a apraxia; is a Autosomal Recessive Spinocerebellar Ataxia with Axonal Neuropathy
Evidence codes: IEA electronic annotation; IMP mutant phenotype; ISS sequence or structural similarity

Associated genes (1):
- SEN1 (DNA/RNA helicase SEN1): implicated, IMP PMID:25116135; ISS based on SETX (Hsa) PMID:25116135; ISS based on SETX (Hsa) PMID:36864660 | implicated via orthology, IEA based on SETX (Hsa)
